Medullary sinus, Lymph node
Homo sapiens, singleCellBase

Papers: A Single-Cell Transcriptional Roadmap of the Mouse and Human Lymph Node Lymphatic Vasculature
Tissue: Lymph node

Markers, PMID 32426372 (1):
- MARCO (macrophage receptor with collagenous structure)
